Organism: Danio rerio
Source: Gene Ontology annotations
Aspect: biological process
Evidence codes: IBA biological aspect of ancestor

Genes annotated directly (1):
- akap6 (A-kinase anchoring protein 6): involved in, IBA

GO term: regulation of relaxation of cardiac muscle
Any process that modulates the frequency, rate or extent of relaxation of cardiac muscle.
Identifier: GO:1901897
Parent terms: is a regulation of relaxation of muscle
Regulates: regulates relaxation of cardiac muscle
